microRNA set: SRI
Species: Homo sapiens
Database: miEAA, miRTarBase mature

microRNAs (11):
- hsa-miR-4789-5p
- hsa-miR-98-3p
- hsa-miR-1185-2-3p
- hsa-miR-5580-3p
- hsa-let-7f-1-3p
- hsa-let-7a-3p
- hsa-miR-1185-1-3p
- hsa-miR-3171
- hsa-miR-1-3p
- hsa-let-7b-3p
- hsa-let-7f-2-3p
